# hsa-miR-511

Organism: Homo sapiens
Source: Harmonizome dataset TargetScan Predicted Nonconserved microRNA Targets
Set type: microRNA
Association: target gene-microRNA associations predicted using nonconserved miRNA seed sequences
Measurement: association by computational motif search

microRNA 511. microRNAs (miRNAs) are short (20-24 nt) non-coding RNAs that are involved in post-transcriptional regulation of gene expression in multicellular organisms by affecting both the stability and translation of mRNAs. miRNAs are transcribed by RNA polymerase II as part of capped and polyadenylated primary transcripts (pri-miRNAs) that can be either protein-coding or non-coding. The primary transcript is cleaved by the Drosha ribonuclease III enzyme to produce an approximately 70-nt stem-loop precursor miRNA (pre-miRNA), which is further cleaved by the cytoplasmic Dicer ribonuclease to generate the mature miRNA and antisense miRNA star (miRNA*) products. The mature miRNA is incorporated into a RNA-induced silencing complex (RISC), which recognizes target mRNAs through imperfect base pairing with the miRNA and most commonly results in translational inhibition or destabilization of the target mRNA. The RefSeq represents the predicted microRNA stem-loop. [provided by RefSeq, Sep 2009] (NCBI Entrez Gene Database, 574445)

Genes (566):
TMEM40 ABRA ALDH1A1 EYA1 SCN3A ELAVL3 CMC4 AGO2 CCDC102B ZDHHC12 SLC6A15 CFL1 AGPAT3 CCND1 GARIN2 PRH2 PRTG HSD11B2 DOCK8-AS1 WWTR1 TTC21B TRUB1 BICD2 COCH DISC1
FRY MRGPRF PACSIN1 CIMIP6 MKNK2 ATP5MC2 PTGDR TPBG NUDT19 C1QTNF7 MRPL34 ANKRD55 LYZL4 ZNF827 FZD5 IL17RE FOXD4L5 DDX18 CRIPAK FOXD4L4 MTRFR BLTP3B LRRC4 TTC33 TMEM59
BID FUBP3 SPTAN1 NR2F2 NTS SKA3 FGF4 GTPBP4 NUDT15 TMEM129 MXI1 FAIM BBOF1 VSX1 DCK ZNF281 BRD8 AJAP1 CDK13 SAA2 NTRK2 C2orf69 LIN7A ERICH1 BBS2
SPRTN TRRAP GNL3 PRP4K KHDRBS1 MYCBP ALPK3 TBX3 GART NXPH1 GABRB1 KCNK1 RDX AIG1 USP8 ANAPC15 PSMA1 LSM6 MTM1 TTC23L TLE5 RSPO3 EP300 POGLUT3 AKR1C1
ARHGEF10L PITX1 NRXN1 METTL9 PIK3C2G MAP7 THSD7A ITGA1 MT1B SLC35G5 LIN28B LCP2 SPATA46 ZNF660 GNAO1 PCDHB9 CNTNAP3B LRTM1 KRABD2 GLRA2 POU3F2 PRAMEF1 GALR1 DSTYK IGF2BP1
AGTPBP1 MERTK RLIG1 GEMIN2 CNTNAP3 AKR1C2 HRH1 KTN1 ZFYVE16 ASB14 MBNL1 FAM216B LRRN1 ADGRL3 ST6GALNAC3 LOC400736 GORAB PFN4 SNED1 FBXL22 PRDM9 LRRK2 GPR135 PRAMEF14 RGS13
RSBN1L PHOX2B GPHN VPS13C METTL8 PAK2 KLHL13 COL8A2 KLB PRRT1 SGMS1 SLC24A2 SP100 RAP2B NCAPG RBM22 ZC3H12C LTV1 C15orf40 TTR EXPH5 FAHD1 RGS7BP SOS2 ABHD3
AKR1C3 FAM181A CAVIN2 HEATR5A LRRIQ3 ANXA13 COL15A1 INSR IL24 MRPL3 LIG4 HSBP1L1 LOC100130357 TBC1D4 SLC35F2 SH3BGRL NALF1 MKX UBR5 LINC02694 RPAIN MRTFB PAX8 MYEF2 PHIP
SLC39A8 GTPBP10 CHRDL1 RIMKLA ADAM33 C1orf146 CSMD2 BCL6 CCDC83 TMEM242 EXOC4 CENPW IDI2 SMIM18 TENT2 MIB1 ZMAT1 TMEM14A LYRM7 CXCL12 SCN7A SAMD9 MATN2 SPAG11B CTCFL
OR11A1 ITSN2 MAP3K20 KLF4 USP37 PPARG HRNR ACACB SLCO1B1 RAB6C ALCAM HOXD8 LDB2 STXBP5 ERLIN2 VEGFC ELFN1 IGSF6 GBP4 DNAJB12 VMP1 TERF1 HLA-DRB5 GOLGA6L1 RNF4
MLH3 FKBP5 RPA4 TMEM39B B3GNT5 EHHADH SUCNR1 SHISA4 DYNC2I1 SUN1 TECRL PAPOLB PHLDB1 CHEK1 ARHGAP36 GAPT ATXN3 NRCAM ADTRP MAGEA8 PHKA2 CAMTA1 ARL17A MTERF2 ANKRD16
DAO POC1B CA3 HAS2 GOLGA6L6 FANCF BNC1 C10orf55 LINC01587 ARF1 TRMT9B ELOVL4 HMGN2 TIMM21 GNG13 PIGZ TRIM15 YTHDC2 PCBP2 SPAG17 CD68 HPGD PIK3R3 DYNC1LI2 PHAX
FCRL1 CAPSL ABRACL PCNX1 FGA EDNRA IFT70A PRKG1 LOC401052 GCM1 DDX59 SLC6A16 FRYL PHF20L1 FNIP2 ZNF532 FAM220A CAPS2 PLEKHG7 RCL1 EML2 IRF2BP2 GTSF1L POGK CHRNA6
CELF1 UQCRB DUSP13B NIBAN1 FRMD4B PAX9 CRYL1 SULT1E1 ADGRF5 TRPA1 DEPTOR FGFR1OP2 USP13 NAIF1 CCDC80 GAD2 PKD2 USP6 SMR3A SECISBP2L PARD3 COG6 STK38 RFX7 ICE1
MAU2 UBE3D PROP1 NUP58 PCSK2 CAPZA1 CTXN3 BRCC3 ZNF599 COX19 ZSWIM7 NAXD BRWD1 ME2 ZDHHC17 GCNA SPTBN1 TMPO UCK2 SEC23A CABP4 SLC12A8 CD300E DOCK9 ZNF800
ANGPTL1 RAB21 COX15 TGFBR1 NR2F6 SLC2A12 TPR TRPV3 APCDD1 MTAP ASMT ATP8B3 ITGA4 BMPR1B KHDRBS2 SINHCAF FAM13A KRABD5 HFM1 NHLH2 REL NADK2 MTERF1 BHLHE41 M1AP
LARS2 TRMT11 OLFML2A IL36B PATE2 ANKRD28 POU2F2 STAT5A TACR2 RHOJ ZFP82 JAK2 RFPL4B TAB2 RAD51AP1 TRNT1 XPNPEP3 ITPKA PTPN2 ERBIN APOD DNAJB7 PADI1 CDC14A MBNL2
DHX40 ASB15 UTS2B DNAJC24 TRAM1L1 ZNF385C FHL5 DOCK8 NAP1L1 SEMA5B DHDH PHTF1 ZNF236 ELOVL6 NPRL2 ELAC2 KHDRBS3 RSRC1 IL12B RHOH USP48 GSTA2 DPP10 CYB5B PHKA1
AK7 ADSS2 FAT3 DKK1 KXD1 PGPEP1 STAT1 GSTA1 SH2D1A ARPIN-AP3S2 C1QL2 PGRMC1 VGLL1 IMPG1 MME RTP1 SLC22A15 OOSP2 CLCNKB ABCA12 BIVM ZNF480 FBXL3 IQCJ CD69
STOX2 ZBTB1 ARV1 LRRC8D IPO5 CLCNKA PANX1 AFF1 CYP27C1 TVP23B ARL14EP SSPN AP3S2 EDN1 TMEM236 CLCC1 VIP TOR3A DST RAPGEF5 CT83 AIMP1 RPP38-DT ADGRF2P HLTF
ZNF711 MMP20 TMEM47 CTIF SNHG28 WDR26 PDHA2 MFAP4 STK32B SNAI2 PHACTR3 UBE2D1 BTG1 PRXL2C CDH12 THEMIS PLAAT2 GTF3C3 ZFP14 DYDC2 MDGA2 CCDC117 PELI1 PDCD2 GSTCD
NXNL2 MEGF11 HAPLN1 SLC6A3 ANTXR1 RASSF8 FBXL17 FEM1C CAAP1 FGFR1 EFR3A ZNF611 TMEM70 C1orf185 MAST4 RSL24D1 KIFBP SPINT4 FBXO45 RUNX1T1 ZNF426 P2RY14 FRMD6 TXNIP RFX3
TLR4 C6orf163 TTI1 TM9SF3 ABHD5 CORIN PIK3C2A ST18 CD86 FGF12 AP1S3 UQCRFS1 FIP1L1 FAM91A1 LRRFIP1 C5orf24

Link: http://www.targetscan.org/cgi-bin/targetscan/vert_70/targetscan.cgi?mirg=hsa-miR-511
